Organism: Mus musculus
Source: MSigDB 2026.2.Mm, GO biological process

Members (23):
- Fap (fibroblast activation protein)
- Ets1 (Ets proto-oncogene 1, transcription factor)
- Gdpd2 (glycerophosphodiester phosphodiesterase domain containing 2)
- Il6 (interleukin 6)
- Meltf (melanotransferrin)
- Dpp4 (dipeptidylpeptidase 4)
- Tgfb2 (transforming growth factor, beta 2)
- Clasp1 (CLIP associating protein 1)
- Reck (reversion-inducing-cysteine-rich protein with kazal motifs)
- Clasp2 (CLIP associating protein 2)
- Ddr1 (discoidin domain receptor family, member 1)
- Cttn (cortactin)
- Fscn1 (fascin actin-bundling protein 1)
- Timp3 (tissue inhibitor of metalloproteinase 3)
- Carmil2 (capping protein regulator and myosin 1 linker 2)
- Plau (plasminogen activator, urokinase)
- Cst3 (cystatin C)
- Plaur (plasminogen activator, urokinase receptor)
- Stat3 (signal transducer and activator of transcription 3)
- Fgfr4 (fibroblast growth factor receptor 4)
- Pdpn (podoplanin)
- Sema5a (sema domain, seven thrombospondin repeats (type 1 and type 1-like), transmembrane domain (TM) and short cytoplasmic domain, (semaphorin) 5A)
- Ddr2 (discoidin domain receptor family, member 2)

Set: GOBP_REGULATION_OF_EXTRACELLULAR_MATRIX_DISASSEMBLY
regulation of extracellular matrix disassembly
Exact source: GO:0010715
